# Gm16542

Organism: Mus musculus
Source: miEAA, NPInter mature

microRNAs (17):
mmu-miR-128-3p, mmu-miR-1298-5p, mmu-miR-130b-3p, mmu-miR-301a-3p, mmu-miR-301b-3p, mmu-miR-324-5p, mmu-miR-326-3p, mmu-miR-330-5p, mmu-miR-452-3p, mmu-miR-532-5p, mmu-miR-6341, mmu-miR-6382, mmu-miR-6386, mmu-miR-6389, mmu-miR-6539, mmu-miR-682, mmu-miR-721
